Gene list: FRONTOTEMPORAL DEMENTIA
Species: Homo sapiens
Database: Enrichr library ClinVar 2025
Set type: genes associated with a disease
Resource: https://www.ncbi.nlm.nih.gov/clinvar/

Genes (11):
- ANG (angiogenin)
- ARSA (arylsulfatase A)
- CHMP2B (charged multivesicular body protein 2B)
- GRN (granulin precursor)
- MAPT (microtubule associated protein tau)
- MASP2 (MBL associated serine protease 2)
- MEF2C (myocyte enhancer factor 2C)
- POU1F1 (POU class 1 homeobox 1)
- PSEN1 (presenilin 1)
- TARDBP (TAR DNA binding protein)
- TREM2 (triggering receptor expressed on myeloid cells 2)
